Organism: Homo sapiens
Source: miEAA, GO Annotations indirect mature

microRNAs (159):
hsa-miR-559 hsa-miR-2114-3p hsa-miR-5688 hsa-miR-4263 hsa-miR-125b-1-3p hsa-miR-3666 hsa-miR-548ah-5p hsa-miR-379-3p hsa-miR-4477a hsa-miR-519b-3p hsa-miR-5684 hsa-miR-302c-3p hsa-miR-548t-5p hsa-miR-548ak hsa-miR-619-5p hsa-miR-300 hsa-miR-372-3p hsa-miR-380-3p hsa-miR-301b-3p hsa-miR-5193 hsa-miR-548a-5p hsa-miR-576-3p hsa-miR-130a-3p hsa-miR-154-3p hsa-miR-548b-5p
hsa-miR-500b-3p hsa-miR-6506-5p hsa-miR-548l hsa-miR-519c-3p hsa-miR-1279 hsa-miR-656-5p hsa-miR-6802-3p hsa-miR-142-3p hsa-miR-4764-3p hsa-miR-4731-5p hsa-miR-4295 hsa-miR-20a-5p hsa-miR-548i hsa-miR-1468-3p hsa-miR-411-3p hsa-miR-93-5p hsa-miR-7-2-3p hsa-miR-655-5p hsa-miR-27b-3p hsa-miR-4775 hsa-miR-302a-3p hsa-miR-4770 hsa-miR-526b-3p hsa-miR-4722-3p hsa-miR-335-5p
hsa-miR-33a-5p hsa-miR-6747-3p hsa-miR-205-3p hsa-miR-17-5p hsa-miR-323a-5p hsa-miR-520d-5p hsa-miR-4495 hsa-miR-548x-5p hsa-miR-4796-3p hsa-miR-548w hsa-miR-6791-3p hsa-miR-605-5p hsa-miR-603 hsa-miR-520c-3p hsa-miR-548j-5p hsa-miR-301a-3p hsa-miR-4733-5p hsa-miR-3621 hsa-let-7a-3p hsa-miR-221-5p hsa-miR-548au-5p hsa-miR-520h hsa-miR-520d-3p hsa-miR-1295b-3p hsa-miR-130b-3p
hsa-miR-124-3p hsa-miR-106b-5p hsa-miR-548c-5p hsa-miR-548ap-5p hsa-miR-548h-5p hsa-miR-660-3p hsa-miR-8054 hsa-miR-32-3p hsa-miR-1912-3p hsa-miR-512-3p hsa-miR-548k hsa-miR-5089-5p hsa-miR-548aq-5p hsa-miR-302b-3p hsa-miR-5009-3p hsa-miR-744-5p hsa-miR-3609 hsa-miR-32-5p hsa-miR-888-5p hsa-miR-548aw hsa-miR-4666a-3p hsa-miR-19b-3p hsa-miR-519d-3p hsa-miR-186-3p hsa-miR-548o-5p
hsa-miR-548y hsa-miR-548ay-5p hsa-miR-8073 hsa-miR-520b-3p hsa-miR-548ab hsa-miR-548f-5p hsa-miR-302d-3p hsa-miR-1976 hsa-miR-576-5p hsa-miR-5589-5p hsa-miR-548bb-5p hsa-miR-487a-3p hsa-miR-3924 hsa-miR-19a-3p hsa-miR-548az-5p hsa-miR-302e hsa-miR-548av-5p hsa-miR-143-3p hsa-miR-548ae-5p hsa-miR-6086 hsa-miR-3973 hsa-miR-524-5p hsa-miR-106a-5p hsa-miR-6829-3p hsa-miR-6727-3p
hsa-miR-548ar-5p hsa-miR-197-3p hsa-miR-377-5p hsa-miR-520a-3p hsa-miR-4328 hsa-miR-98-5p hsa-miR-376b-3p hsa-miR-548d-5p hsa-miR-6088 hsa-miR-548am-5p hsa-miR-548as-5p hsa-miR-548aj-5p hsa-miR-381-3p hsa-miR-373-3p hsa-miR-6832-5p hsa-miR-548ad-5p hsa-miR-27a-3p hsa-miR-520g-3p hsa-let-7b-3p hsa-miR-376a-3p hsa-miR-98-3p hsa-miR-876-3p hsa-miR-519a-3p hsa-miR-7-1-3p hsa-miR-181c-5p
hsa-miR-20b-5p hsa-let-7f-1-3p hsa-miR-495-3p hsa-miR-520e-3p hsa-miR-5094 hsa-miR-4755-3p hsa-miR-1295b-5p hsa-miR-454-3p hsa-miR-548g-5p

microRNA set: ceramide phosphoethanolamine synthase activity (GO:0002950)
